Set: MP:0006050 pulmonary fibrosis
Species: Mus musculus
Database: Enrichr library MGI Mammalian Phenotype 2017
Set type: genes associated with a phenotype

Genes (24):
- Cd59a (CD59a antigen)
- Il13 (interleukin 13)
- Ackr3 (atypical chemokine receptor 3)
- Id1 (inhibitor of DNA binding 1, HLH protein)
- Hck (Hck proto-oncogene, Src family tyrosine kinase)
- Ctsk (cathepsin K)
- Spta1 (spectrin alpha, erythrocytic 1)
- Rxfp1 (relaxin/insulin-like family peptide receptor 1)
- Cish (cytokine inducible SH2-containing protein)
- Wwtr1 (WW domain containing transcription regulator 1)
- Pik3cb (phosphatidylinositol-4,5-bisphosphate 3-kinase catalytic subunit beta)
- Twsg1 (twisted gastrulation BMP signaling modulator 1)
- Cox4i2 (cytochrome c oxidase subunit 4I2)
- Lyst (lysosomal trafficking regulator)
- Relb (Relb proto-oncogene, NFKB subunit)
- Rgs16 (regulator of G-protein signaling 16)
- Trp53 (transformation related protein 53)
- Nfe2l2 (nuclear factor, erythroid derived 2, like 2)
- Plg (plasminogen)
- Sftpd (surfactant associated protein D)
- Cpb2 (carboxypeptidase B2)
- Thy1 (thymus cell antigen 1, theta)
- Entpd1 (ectonucleoside triphosphate diphosphohydrolase 1)
- Egr1 (early growth response 1)
